# cell-cell junction

Organism: Homo sapiens
Source: Harmonizome dataset GO Cellular Component Annotations 2015
Set type: cellular component

A cell junction that forms a connection between two cells; excludes direct cytoplasmic junctions such as ring canals. (Gene Ontology, GO_0005911)

Genes (347):
ABCB11 ABCB4 ABCC2 ACTN1 ACTN4 ACTR3 ADAM17 ADCYAP1R1 ADD3 ADGRB1 AFDN AHI1 AHNAK AJUBA AKAP6 AKT1 AMOT AMOTL1 AMOTL2 AMTN ANK2 ANK3 ANKAR ANKRD23 AOC1
APC APP AQP3 AQP4 AQP7 ARHGAP17 ARHGEF2 ARHGEF6 ASH1L ATP1B1 B4GALT1 BAIAP2L2 CADM1 CADM3 CALB2 CAMSAP3 CARMIL2 CASK CAV3 CCDC85C CCND1 CD2 CD2AP CD3E CD53
CDC42 CDC42BPA CDC42BPB CDH1 CDH2 CDH24 CDH3 CDH5 CDK4 CDSN CFL1 CGN CGNL1 CLDN1 CLDN10 CLDN11 CLDN12 CLDN14 CLDN15 CLDN16 CLDN17 CLDN18 CLDN19 CLDN2 CLDN20
CLDN22 CLDN23 CLDN24 CLDN25 CLDN3 CLDN4 CLDN5 CLDN6 CLDN7 CLDN8 CLDN9 CLIC4 CLMP CNKSR1 CNN2 COL13A1 COL17A1 CORO1A CRB3 CSK CTNNA1 CTNNA2 CTNNA3 CTNNB1 CTNND1
CXADR CXCR4 CYTH1 DAG1 DBN1 DEF6 DES DLG1 DLG3 DLG5 DPP4 DSC1 DSC2 DSC3 DSG1 DSG2 DSG3 DSG4 DSP ECT2 EPB41L3 EPCAM ESAM EVPL F11R
FAT1 FAT2 FBF1 FGF13 FGFR4 FGFRL1 FLCN FNDC1 FRMD4A FRMD6 FRMPD2 FRS2 FZD4 FZD5 GJA1 GJA4 GJA5 GJB3 GJC1 GRB2 GRHL2 HEG1 HEPACAM HPN IGLON5
IGSF5 ILK IQGAP1 IQGAP3 ITGA4 ITGA5 ITGA6 ITGAL ITGB1 ITK JAM2 JAM3 JAML JCAD JUP KAZN KCNA5 KCNJ11 KCNJ2 KIFC3 KIRREL1 KIRREL2 KIT KRIT1 KRT8
LAMA1 LAT LCK LCP2 LIMS1 LIN7A LIN7B LIN7C LSAMP MAGI1 MAGI2 MAGI3 MAP2K2 MARVELD2 MARVELD3 MICALL2 MIP MLC1 MPDZ MPP7 MTDH MYADM MYH1 MYH2 MYH9
MYLK MYO1E NCK1 NDRG1 NECTIN1 NECTIN2 NECTIN3 NEGR1 NFASC NHS NPHP1 NPHP4 NPHS1 NPHS2 NRAP NTM OBSL1 OCLN OPCML OXTR P2RX7 PACSIN2 PAK1 PALS1 PANX1
PANX2 PANX3 PARD3 PARD3B PARD6A PARD6B PARD6G PATJ PCDH1 PCDH12 PCDH9 PDZD11 PDZD2 PERP PGM5 PIK3R1 PIKFYVE PKD2 PKDCC PKN2 PKP1 PKP2 PKP3 PKP4 PLCG1
PLEKHA7 PLEKHG5 PLXDC1 PMP22 PNN PODXL POF1B POPDC1 PPL PRKCD PRKCG PRKCH PRKCI PRKCZ PRKD1 PTK7 PTPN6 PTPRJ PTPRK PTPRM PTPRU RAB13 RANGRF RAP1B RAP2B
RAP2C RAPGEF2 RHO RHOA RIGI RPGRIP1L SCN1A SCN1B SCN2A SCN4B SCN5A SCRIB SDCCAG8 SGCA SH3KBP1 SHROOM2 SHROOM3 SIRT2 SKAP1 SLC2A1 SLC5A1 SLC8A1 SLC9A1 SMAD7 SORBS1
SPECC1L SPTAN1 SSX2IP STARD10 STEAP1 STRN STX2 STX3 SV2A SYMPK SYNPO TBCD TEC TEK TGFBR1 TGM1 THEMIS TIAM1 TJAP1 TJP1 TJP2 TJP3 TLN1 TLN2 TMEM235
TMEM47 TRAF4 TRPC4 TRPC6 TWF1 UBA1 UBN1 VAMP5 VANGL2 VAPA VASP VAV1 VCL WAS WASF2 WNK3 WNK4 XIRP1 YBX3 YWHAH ZAP70 ZYX

Link: http://amigo.geneontology.org/amigo/term/GO:0005911
